PSMB2 (Homo sapiens): relations recorded in curated interaction databases

PSMB2 interacts with AAR2 (BioGRID) [PMID 28515276]; ACACA (BioGRID) [PMID 26344197]; ADRM1 (BioGRID) [PMID 26344197, 27114451, 35831314]; AGR2 (BioGRID) [PMID 30575818]; AKIRIN2 (IntAct/BioGRID) [PMID 28514442, 33961781, 34711951]; AMBRA1 (BioGRID) [PMID 25499913]; AMFR (IntAct/BioGRID) [PMID 22119785, 32614325]; ANKZF1 (BioGRID) [PMID 35271311]; AR (BioGRID) [PMID 32814769]; ASB11 (BioGRID) [PMID 24337577]; ATXN3 (BioGRID) [PMID 30455355]; AXIN2 (IntAct/BioGRID) [PMID 32296183]; BAG6 (BioGRID) [PMID 32723828]; BIRC3 (BioGRID) [PMID 30948266]; BIRC6 (BioGRID) [PMID 32723828]; BRD1 (IntAct) [PMID 27142060]; BRD4 (BioGRID) [PMID 32416067]; C11orf58 (BioGRID) [PMID 22939629]; CCNF (BioGRID) [PMID 33729478, 36114006]; CDK20 (IntAct/BioGRID) [PMID 23602568]; CFTR (IntAct/BioGRID) [PMID 26618866, 36012204]; CHMP4C (BioGRID) [PMID 31586073]; CIC (BioGRID) [PMID 29844126]; CUL3 (BioGRID) [PMID 35563538]; CYLD (BioGRID) [PMID 27591049].
PSMB2 interacts with DAG1 (IntAct) [PMID 30914516]; DDI1 (BioGRID) [PMID 27114451]; DDI2 (BioGRID) [PMID 27114451]; DDX49 (IntAct/BioGRID) [PMID 21988832]; DNAJC7 (BioGRID) [PMID 33957083]; ECPAS (BioGRID) [PMID 32723828, 35271311]; EFTUD2 (BioGRID) [PMID 28515276]; EGLN3 (BioGRID) [PMID 26972000]; ELAVL1 (BioGRID) [PMID 32723828]; ESR1 (IntAct/BioGRID) [PMID 31527615]; FBXO7 (IntAct/BioGRID) [PMID 27503909, 28514442, 33961781, 35182481]; FKBP8 (BioGRID) [PMID 17573772]; FN1 (IntAct/BioGRID) [PMID 19738201]; FOLR1 (BioGRID) [PMID 22939629]; FZR1 (BioGRID) [PMID 33306668]; GABARAPL1 (IntAct) [PMID 20562859]; GET3 (BioGRID) [PMID 26344197, 32723828]; GPX2 (IntAct/BioGRID) [PMID 21988832]; HDAC6 (BioGRID) [PMID 32723828]; HM13 (BioGRID) [PMID 32723828]; HMGB1 (IntAct/BioGRID) [PMID 32203420]; HRAS (BioGRID) [PMID 22939629]; HSPA1A (BioGRID) [PMID 32723828]; HSPA1B (BioGRID) [PMID 32723828]; HSPA6 (BioGRID) [PMID 32723828].
PSMB2 interacts with HSPA7 (BioGRID) [PMID 32723828]; HSPA8 (BioGRID) [PMID 32687490, 32723828]; HSPB1 (IntAct/BioGRID) [PMID 25277244]; HTT (IntAct/BioGRID) [PMID 25959826, 32814053]; INCA1 (IntAct/BioGRID) [PMID 32296183]; IQCB1 (IntAct/BioGRID) [PMID 21565611]; ISG15 (BioGRID) [PMID 34599178]; ITGA4 (BioGRID) [PMID 22623428]; KCTD9 (IntAct/BioGRID) [PMID 25416956]; KLF16 (IntAct/BioGRID) [PMID 35140242]; KLF5 (IntAct/BioGRID) [PMID 35140242]; KLF8 (IntAct/BioGRID) [PMID 35140242]; KRAS (BioGRID) [PMID 27684187]; KRT13 (IntAct/BioGRID) [PMID 25416956]; KRTAP19-1 (IntAct/BioGRID) [PMID 32296183]; KRTAP19-5 (IntAct/BioGRID) [PMID 32296183]; KRTAP19-6 (IntAct/BioGRID) [PMID 32296183]; KRTAP19-7 (IntAct/BioGRID) [PMID 32296183]; L3MBTL1 (IntAct/BioGRID) [PMID 27705803]; LARP7 (BioGRID) [PMID 29845934]; LMBR1L (BioGRID) [PMID 31073040]; LRRK2 (IntAct/BioGRID) [PMID 31046837]; MAP1B (BioGRID) [PMID 35777956]; MAPK6 (BioGRID) [PMID 26972000]; MAPT (IntAct) [PMID 26269332, 35063084].
PSMB2 interacts with MBL2 (BioGRID) [PMID 33961781]; MCM2 (BioGRID) [PMID 25963833]; MRPS9 (BioGRID) [PMID 26344197]; MYC (BioGRID) [PMID 29467282]; NFX1 (BioGRID) [PMID 31059266]; NSFL1C (BioGRID) [PMID 35552390]; OBSL1 (BioGRID) [PMID 31343991]; OGT (BioGRID) [PMID 32723828]; PGK1 (BioGRID) [PMID 26344197]; PIR (BioGRID) [PMID 22939629]; PLD6 (BioGRID) [PMID 35007762]; PLK1 (HPRD) [PMID 11205743]; POMP (IntAct/BioGRID/HPRD) [PMID 17189198, 17948026, 28514442, 33961781, 35271311]; POU5F1 (BioGRID) [PMID 26687479]; PRKN (BioGRID) [PMID 23503661, 35256949]; PRPF8 (BioGRID) [PMID 28515276]; PSEN1 (IntAct/BioGRID) [PMID 25959826]; PSMA1 (IntAct/DIP/BioGRID/HPRD) [PMID 7811265, 12376572, 14733938, 15887188, 17506986, 17948026 and 12 more]; PSMA2 (IntAct/DIP/BioGRID/HPRD) [PMID 7811265, 12376572, 15887188, 17948026, 19193609, 22863883 and 10 more]; PSMA3 (IntAct/DIP/BioGRID/HPRD) [PMID 7811265, 12376572, 15887188, 17948026, 22863883, 22939629 and 8 more]; PSMA4 (IntAct/DIP/BioGRID) [PMID 22863883, 22939629, 25599644, 26344197, 27342858, 28514442 and 6 more]; PSMA5 (IntAct/DIP/BioGRID/HPRD) [PMID 7811265, 12376572, 15887188, 17948026, 22863883, 22939629 and 9 more]; PSMA6 (IntAct/DIP/BioGRID/HPRD) [PMID 7811265, 15887188, 17948026, 22863883, 22939629, 25599644 and 8 more]; PSMA7 (IntAct/DIP/BioGRID/HPRD) [PMID 7811265, 12376572, 15887188, 17948026, 22863883, 22939629 and 9 more]; PSMA8 (BioGRID) [PMID 22939629, 26344197, 33961781].
PSMB2 interacts with PSMB1 (IntAct/DIP/BioGRID/HPRD) [PMID 7811265, 12376572, 15887188, 17948026, 22863883, 22939629 and 9 more]; PSMB10 (HPRD) [PMID 15887188]; PSMB3 (IntAct/DIP/BioGRID/HPRD) [PMID 7811265, 12376572, 14733938, 15887188, 17506986, 17948026 and 11 more]; PSMB4 (IntAct/DIP/BioGRID/HPRD) [PMID 7811265, 12376572, 15887188, 17948026, 22863883, 22939629 and 10 more]; PSMB5 (IntAct/DIP/BioGRID/HPRD) [PMID 7811265, 12376572, 14733938, 17948026, 22863883, 22939629 and 8 more]; PSMB6 (IntAct/DIP/BioGRID/HPRD) [PMID 7811265, 12376572, 15887188, 17948026, 22863883, 22939629 and 9 more]; PSMB7 (IntAct/DIP/BioGRID/HPRD) [PMID 7811265, 12376572, 15887188, 20723761, 22863883, 22939629 and 9 more]; PSMB8 (BioGRID/HPRD) [PMID 7811265, 15887188, 22863883, 22939629, 26344197, 35831314]; PSMB9 (IntAct/BioGRID/HPRD) [PMID 7811265, 15887188, 26186194, 26344197, 28514442, 30833792 and 1 more]; PSMC1 (IntAct/BioGRID) [PMID 22939629, 26344197, 27342858, 29636472, 30479383, 35271311 and 1 more]; PSMC2 (IntAct/BioGRID) [PMID 22939629, 26344197, 27342858, 29636472, 30479383, 32723828 and 2 more]; PSMC3 (IntAct/BioGRID) [PMID 22939629, 26344197, 27342858, 29636472, 30479383, 35271311 and 1 more]; PSMC4 (IntAct/BioGRID) [PMID 22939629, 26344197, 27342858, 29636472, 30479383, 35271311 and 1 more]; PSMC5 (IntAct/BioGRID) [PMID 22939629, 26344197, 27342858, 29636472, 30479383, 35271311 and 1 more]; PSMC6 (IntAct/BioGRID) [PMID 22939629, 26344197, 27342858, 29636472, 30479383, 35271311 and 1 more]; PSMD1 (IntAct/BioGRID) [PMID 22939629, 26344197, 29636472, 30479383, 32723828, 35271311 and 1 more]; PSMD10 (BioGRID) [PMID 35831314]; PSMD11 (IntAct/BioGRID) [PMID 22939629, 26344197, 28514442, 29636472, 30479383, 33961781 and 2 more]; PSMD12 (IntAct/BioGRID) [PMID 22939629, 26344197, 29636472, 30479383, 35271311, 35831314]; PSMD13 (IntAct/BioGRID) [PMID 22939629, 26344197, 29636472, 30479383, 35271311, 35831314]; PSMD14 (IntAct/BioGRID) [PMID 17323924, 22939629, 27428775, 28821611, 29636472, 30479383 and 2 more]; PSMD2 (IntAct/BioGRID) [PMID 22939629, 26344197, 29636472, 30479383, 35271311, 35831314]; PSMD3 (IntAct/BioGRID) [PMID 22939629, 29636472, 30479383, 35271311, 35831314]; PSMD4 (IntAct/BioGRID) [PMID 22939629, 26344197, 27114451, 29636472, 30479383, 35271311 and 1 more]; PSMD5 (BioGRID) [PMID 22939629, 26344197, 35831314].
PSMB2 interacts with PSMD6 (IntAct/BioGRID) [PMID 22939629, 29636472, 30479383, 35271311, 35831314]; PSMD7 (IntAct/BioGRID) [PMID 22939629, 26344197, 29636472, 30479383, 35831314]; PSMD8 (IntAct/BioGRID) [PMID 22939629, 29636472, 30479383, 35831314]; PSME1 (IntAct/BioGRID) [PMID 22939629, 28514442, 32723828, 33961781, 35271311]; PSME2 (IntAct/BioGRID) [PMID 28514442, 32723828, 33961781]; PSME3 (BioGRID) [PMID 22939629, 35831314]; PSME3IP1 (BioGRID) [PMID 32723828]; PSME4 (IntAct/BioGRID) [PMID 28514442, 33961781, 35271311]; PSMF1 (IntAct/BioGRID) [PMID 28514442, 33961781]; PSMG1 (IntAct/BioGRID) [PMID 28514442, 33961781, 35271311]; PSMG2 (IntAct/BioGRID) [PMID 28514442, 33961781]; PTPN2 (BioGRID) [PMID 28675297]; PYCR3 (BioGRID) [PMID 22863883]; PYGB (BioGRID) [PMID 22939629]; RAD23A (BioGRID) [PMID 19013454, 32723828]; RAD23B (BioGRID) [PMID 22939629, 27114451, 32723828]; RB1CC1 (BioGRID) [PMID 34226595]; RECQL4 (BioGRID) [PMID 29229926]; RIPK4 (IntAct/BioGRID) [PMID 26972000]; RITA1 (BioGRID) [PMID 35701858]; RMND5A (BioGRID) [PMID 29911972]; RNF126 (BioGRID) [PMID 32723828]; RNF138 (BioGRID) [PMID 32723828]; RNF181 (BioGRID) [PMID 32723828]; RNFT1 (BioGRID) [PMID 32614325].
PSMB2 interacts with RPS27A (BioGRID) [PMID 22939629, 35271311]; SEC23A (BioGRID) [PMID 22939629]; SEM1 (IntAct) [PMID 30479383]; SGTA (BioGRID) [PMID 32723828]; SHARPIN (BioGRID) [PMID 28775156]; SKP1 (IntAct/BioGRID) [PMID 27705803]; SLC16A11 (IntAct) [PMID 28666119]; SLX1A (IntAct/BioGRID) [PMID 19596235]; SLX1B (IntAct/BioGRID) [PMID 19596235]; SMARCA2 (BioGRID) [PMID 22939629]; SPHK1 (IntAct) [PMID 25216046]; SQSTM1 (BioGRID) [PMID 32723828]; SSH1 (BioGRID) [PMID 28675297]; STUB1 (BioGRID) [PMID 32723828]; SULT1A3 (BioGRID) [PMID 22939629]; SULT1A4 (BioGRID) [PMID 22939629]; SYVN1 (IntAct/BioGRID) [PMID 22119785]; TIPARP (BioGRID) [PMID 35439318]; TNIP2 (BioGRID) [PMID 27609421]; TRAF6 (IntAct) [PMID 14743216]; TRIM67 (BioGRID) [PMID 36215168]; TST (BioGRID) [PMID 22939629]; TUBB (BioGRID) [PMID 22939629]; TXNL1 (BioGRID) [PMID 32723828]; UBA52 (BioGRID) [PMID 22939629].
PSMB2 interacts with UBB (IntAct/BioGRID) [PMID 22939629, 30479383]; UBC (BioGRID) [PMID 16196087, 22939629, 32723828]; UBE2A (BioGRID) [PMID 22939629]; UBE2B (BioGRID) [PMID 22939629]; UBE2M (BioGRID) [PMID 28581483]; UBE2O (BioGRID) [PMID 36273042]; UBE3A (BioGRID) [PMID 22645313, 29426014, 30257870, 32723828]; UBE3C (BioGRID) [PMID 35271311]; UBL4A (BioGRID) [PMID 32723828]; UBLCP1 (IntAct/BioGRID) [PMID 27880917, 32723828]; UBQLN1 (BioGRID) [PMID 27114451]; UBQLN2 (BioGRID) [PMID 27114451, 32723828]; UBR4 (BioGRID) [PMID 32723828]; UBR5 (BioGRID) [PMID 32723828]; UCHL5 (IntAct/BioGRID) [PMID 18922472, 19490896, 26344197, 34761751, 35271311]; UFL1 (BioGRID) [PMID 32807901]; USP14 (BioGRID) [PMID 30425250, 32723828]; USP15 (BioGRID) [PMID 28276505]; VCAM1 (IntAct/BioGRID) [PMID 19738201, 22623428]; VCP (BioGRID) [PMID 35831314]; VIM (BioGRID) [PMID 22939629]; VIRMA (BioGRID) [PMID 29507755]; XPOT (BioGRID) [PMID 26344197]; YBX1 (BioGRID) [PMID 22939629]; YWHAE (BioGRID) [PMID 26344197].
PSMB2 interacts with ZDHHC5 (IntAct) [PMID 31402609]; ZNF197 (HPRD) [PMID 7811265, 12376572, 15887188, 17948026]; ZRANB1 (BioGRID) [PMID 35944360].
PSMB2 is in a complex with ADRM1 (IntAct) [PMID 14681455, 19489727, 29636472]; PSMA1 (IntAct/CORUM) [PMID 7811265, 11676531, 11812135, 14681455, 19489727, 29636472]; PSMA2 (IntAct/CORUM) [PMID 7811265, 11676531, 11812135, 14681455, 19489727, 29636472]; PSMA3 (IntAct/CORUM) [PMID 7811265, 11676531, 11812135, 14681455, 19489727, 29636472]; PSMA4 (IntAct/CORUM) [PMID 7811265, 11676531, 11812135, 14681455, 19489727, 29636472]; PSMA5 (IntAct/CORUM) [PMID 7811265, 11676531, 11812135, 14681455, 19489727, 29636472]; PSMA6 (IntAct/CORUM) [PMID 7811265, 11676531, 11812135, 14681455, 19489727, 29636472]; PSMA7 (IntAct/CORUM) [PMID 7811265, 11676531, 11812135, 14681455, 19489727, 29636472]; PSMB1 (IntAct/CORUM) [PMID 7811265, 11676531, 11812135, 14681455, 19489727, 29636472]; PSMB3 (IntAct/CORUM) [PMID 7811265, 11676531, 11812135, 14681455, 19489727, 29636472]; PSMB4 (IntAct/CORUM) [PMID 7811265, 11676531, 11812135, 14681455, 19489727, 29636472]; PSMB5 (IntAct/CORUM) [PMID 7811265, 11676531, 11812135, 14681455, 19489727, 29636472]; PSMB6 (IntAct/CORUM) [PMID 7811265, 11676531, 11812135, 14681455, 19489727, 29636472]; PSMB7 (IntAct/CORUM) [PMID 7811265, 11676531, 11812135, 14681455, 19489727, 29636472]; PSMC1 (IntAct/CORUM) [PMID 11676531, 11812135, 14681455, 19489727, 29636472]; PSMC2 (IntAct/CORUM) [PMID 11676531, 11812135, 14681455, 19489727, 29636472]; PSMC3 (IntAct/CORUM) [PMID 11676531, 11812135, 14681455, 19489727, 29636472]; PSMC4 (IntAct/CORUM) [PMID 11676531, 11812135, 14681455, 19489727, 29636472]; PSMC5 (IntAct/CORUM) [PMID 11676531, 11812135, 14681455, 19489727, 29636472]; PSMC6 (IntAct/CORUM) [PMID 11676531, 11812135, 14681455, 19489727, 29636472]; PSMD1 (IntAct/CORUM) [PMID 11676531, 14681455, 19489727, 29636472]; PSMD10 (CORUM) [PMID 11676531]; PSMD11 (IntAct/CORUM) [PMID 11676531, 14681455, 19489727, 29636472]; PSMD12 (IntAct/CORUM) [PMID 11676531, 14681455, 19489727, 29636472]; PSMD13 (IntAct/CORUM) [PMID 11676531, 11812135, 14681455, 19489727, 29636472].
PSMB2 is in a complex with PSMD14 (IntAct/CORUM) [PMID 11676531, 14681455, 19489727, 29636472]; PSMD2 (IntAct/CORUM) [PMID 11676531, 14681455, 19489727, 29636472]; PSMD3 (IntAct/CORUM) [PMID 11676531, 14681455, 19489727, 29636472]; PSMD4 (IntAct/CORUM) [PMID 11676531, 11812135, 14681455, 19489727, 29636472]; PSMD5 (CORUM) [PMID 11676531]; PSMD6 (IntAct/CORUM) [PMID 11676531, 14681455, 19489727, 29636472]; PSMD7 (IntAct/CORUM) [PMID 11676531, 14681455, 19489727, 29636472]; PSMD8 (IntAct/CORUM) [PMID 11676531, 14681455, 19489727, 29636472]; PSMD9 (CORUM) [PMID 11676531]; PSME1 (CORUM) [PMID 11676531]; PSME2 (CORUM) [PMID 11676531]; PSME3 (CORUM) [PMID 7811265]; SEM1 (IntAct) [PMID 14681455, 19489727, 29636472].